Organism: Candida tropicalis MYA-3404
Source: Gene Ontology annotations
Aspect: cellular component
Evidence codes: IEA electronic annotation

Genes annotated directly: part of, IEA (5):
- YPT31 (Rab family GTPase)
- BNI1 (formin)
- SEC4 (Rab family GTPase)
- CDC42 (Rho family GTPase)
- SEC2 (guanine nucleotide exchange factor)

GO term: spitzenkorper
Structure within the hyphal tip of filamentous fungi that acts as an organizing center for hyphal tip growth; may function to supply vesicles to the elongating tip and/or to organize cytoskeletal microfilaments.
Identifier: GO:0031521
Parent terms: is a protein-containing complex; part of hyphal tip; part of endomembrane system
